GO0043011 myeloid dendritic cell differentiation
Mus musculus, miEAA, miRWalk GO mature

microRNAs (13):
mmu-miR-106b-5p, mmu-miR-126a-3p, mmu-miR-126a-5p, mmu-miR-146a-5p, mmu-miR-155-5p, mmu-miR-17-5p, mmu-miR-190a-5p, mmu-miR-20a-5p, mmu-miR-324-3p, mmu-miR-340-5p, mmu-miR-425-5p, mmu-miR-9-5p, mmu-miR-93-5p
